Organism: Homo sapiens
Source: Harmonizome dataset TargetScan Predicted Nonconserved microRNA Targets
Set type: microRNA
Association: target gene-microRNA associations predicted using nonconserved miRNA seed sequences
Measurement: association by computational motif search

Genes (404):
ATP6V1B1, MYOF, HPS5, KIR2DL5A, C16orf82, KIR2DL5B, VEPH1, SOS1, SPOCK3, GRAP2, KIR3DL3, SEC22C, TMEM59, PRDM1, SLC45A2, ADRB1, ABLIM2, ZNF410, KIR2DL4, KIAA1549L, SYCE1, RAD51B, LDHD, RGS7BP, GPR158,
KIR3DL2, HK2, NMNAT3, ZNF546, CIBAR2, ATF7IP, SLCO4C1, SH3BP1, FCN1, CCSER2, SLC28A2, KIR2DS2, IER3IP1, AQP6, HHLA2, THAP12, PRF1, KIR2DS5, OTOR, HS6ST1, KRTAP2-1, USP3, RIPK3, FLT1, PABIR3,
EXOG, CLASP1, GPR62, ARID5B, SMCO1, PRPH2, LOXL3, KIR2DL3, KIR2DS4, MXD1, SYK, ADGRG6, MTMR12, ITSN2, TAF7L, NCCRP1, GALNT17, GFRA3, BHMT2, PDE4DIP, TRAF5, TM2D2, CYP1A2, CBLN4, SLC7A7,
ETV5, RELA, RAMP1, KLK7, RNF121, VAT1L, SDS, CREB3L3, PRRX2, ZDHHC9, ARSJ, CNTLN, TMEM40, TGFB3, FKRP, PTGS2, ABRAXAS2, VSX2, FLYWCH1, R3HDM1, TNS2, CIDEC, JMJD8, JMJD6, FAF2,
CTCFL, RPP25, TMEM11, USP8, RAB5C, LEPR, CSMD3, KCNJ4, PAXIP1, GRIA1, NDST2, CINP, TGFB1I1, BGN, CDKN2B, C19orf53, PTGDR, STK38, BICD2, RNF24, NPR1, CDC50B, DECR2, WNT5A, CNR1,
RUMY2, OR11A1, ADM, TPST2, CHST2, CLTC, C19orf25, CLDN10, TMEM268, AAK1, AGPAT2, SFTPB, EMX2, MAP6D1, RUMY4, SPATA2L, JOSD1, LTO1, PRPF38A, CEBPA, PDK2, LAPTM4B, KDM4A, COPB2, C1orf115,
RAB6C, CAMKV, TMEM184A, SERPINB4, RNF146, SERPINB3, MCC, KNCN, TRAF1, SBF1, RNF4, PRSS22, VPS26C, OLFML1, PAX8, RIC8B, EMILIN3, RNPEPL1, MARCHF7, GNA15, CRLS1, TMEM196, RBM20, ZSCAN2, EIF2A,
DOCK4, FMNL2, ALS2, RASSF6, OXTR, P2RY1, TGIF1, MSL3, VRTN, CBX3, OTOF, SMAD5, FBXO40, TLE5, KAT2B, TMEM45A, MAB21L3, ICOSLG, MAK, GCK, NBN, SSBP3, SP140, GRIN2B, ODF2L,
BRD8, GPR68, EBF3, MALT1, UCP3, C9orf152, CMIP, ACSL5, CD300LB, SHISA9, PAX9, TEAD3, IARS1, NCOR1, DGCR8, SOX7, MTRNR2L6, ZNF654, RILPL1, GEMIN5, TXNDC15, EMC8, MFN2, SPTB, ISOC1,
GSE1, MRTO4, TLCD1, MGAT4B, BRWD3, GPATCH4, C10orf53, ZNF705D, CEP44, TNFSF13B, TUBD1, C15orf61, ZNF140, SEM1, CES2, DCLRE1B, ZNF576, KRTAP6-3, SRR, MUC21, LUC7L3, AFF2, SCUBE3, LMO3, MYO18B,
UBA7, AIDA, LAYN, STRA6, PPP1R1B, LRRC56, PLCG1, HAO2, MAP7D3, ADAM19, MAOB, RGS5, KIR2DL2, SETBP1, COL8A2, NOTCH2NLA, ATP2B1, ENDOU, KIR3DL1, KIR3DS1, INTS6, SNX16, EXOSC4, MTRNR2L9, JPH1,
SLC10A7, NKTR, ARFIP2, PNRC1, ADAMTSL1, PARM1, ATP1B2, SGSM1, CBX2, CARD14, PTPRT, ZNF573, RAB31, L3MBTL4, REXO1L1P, GOLGA4, SPRED1, LENG9, PLEKHG1, MAPKAP1, TRIM35, SLC40A1, LRRC25, THRB, BRPF3,
MYADM, DCTN6, OGFOD3, IRX2, ST18, WFDC10B, TMEM182, ZSCAN26, ASB13, NUDT9, ETV3L, TMEM63C, AMOTL2, DDB2, SRD5A2, KLHDC7A, SLC25A29, AMER3, TMEM39A, OTUD3, DUOX1, NME4, ICE2, GNL3L, CZIB,
UVSSA, APPBP2, KIF13A, CACNB2, ERVV-2, RAD52, TM4SF18, KBTBD12, PEX6, C12orf43, ZNF467, KREMEN1, ARHGAP19, SEC61A2, ABI3, FRMD4B, PCDH17, DYDC2, NLRC3, PLA2R1, RGS4, ZNF543, TRAPPC1, GDAP1, FAT2,
EVPLL, TNKS2, BAHCC1, PROSER3, BUD13, APH1A, WDR48, SH2B3, PEAK1, M6PR, SDHC, GRM1, PLEKHH2, TREML2, DPEP1, RHOBTB1, CRX, COBL, ZNF136, CLIC5, CDT1, PGAP1, MED11, COLGALT2, SRSF12,
WFDC10A, ZNF436, C22orf46P, MLF2, SLC37A3, CRP, MBL2, TOR1A, ADAMTSL5, TUBGCP5, AARD, ATP6V0A1, TSPAN18, STON1, PRR11, UBL4B, APC, INAFM1, MCAT, IL36RN, CAMK2D, CEP170, GATAD2B, ISX, PPP1R3D,
KCTD7, TMEM8B, NEURL4, KCNK5

Gene list: hsa-miR-4296
Link: http://www.targetscan.org/cgi-bin/targetscan/vert_70/targetscan.cgi?mirg=hsa-miR-4296
